Transcription factor: MGMT (O-6-methylguanine-DNA methyltransferase)
Species: Homo sapiens
Database: TransmiR v3, ChIP-seq

Level 1: binding at a predicted promoter (5):
hsa-mir-12136, hsa-mir-1281, hsa-mir-26a-2, hsa-mir-671, hsa-mir-6892

Level 2: binding at a promoter supported by high-throughput data (2):
hsa-mir-4706 hsa-mir-6875
